# autosomal dominant intellectual developmental disorder 22

Organism: Danio rerio
Source: Alliance of Genome Resources disease annotations
Evidence codes: IEA electronic annotation

An autosomal dominant intellectual developmental disorder that has material basis in an autosomal dominant mutation of the ZBTB18 gene on chromosome 1q44.

Associated genes (1):
- zbtb18 (zinc finger and BTB domain containing 18): implicated via orthology, IEA based on ZBTB18 (Hsa)

Identifier: DOID:0070052
Synonyms: autosomal dominant mental retardation 22; autosomal dominant non-syndromic intellectual disability 22; intellectual disability, autosomal dominant 22; MRD22
Parent terms: is a autosomal dominant intellectual developmental disorder; is a chromosomal deletion syndrome; is a Multiple Abnormalities
